autosomal recessive nonsyndromic deafness 110
Homo sapiens, Alliance of Genome Resources disease annotations

An autosomal recessive nonsyndromic deafness characterized by prelingual, bilateral hearing loss that has material basis in homozygous or compound heterozygous mutation in the COCH gene on chromosome 14q12.

Identifier: DOID:0111644
Synonyms: autosomal recessive deafness-110; DFNB110; HEARING LOSS, AUTOSOMAL RECESSIVE 110
Parent terms: is a autosomal recessive nonsyndromic deafness
Evidence codes: IAGP association of genotype and phenotype

Associated genes (1):
- COCH (cochlin): implicated, IAGP
